losartan
Homo sapiens, Harmonizome dataset GeneRIF Biological Term Annotations

A biphenylyltetrazole where a 1,1'-biphenyl group is attached at the 5-position and has an additional trisubstituted imidazol-1-ylmethyl group at the 4'-position (Chemical Entities of Biological Interest Ontology, CHEBI_6541)

Set type: biological term
Association: gene-biological term associations from literature-supported statements describing functions of genes
Measurement: association by literature curation

Genes (13):
ADD1, AGT, AGTR1, BSG, CCN2, CYP2C9, FBN1, OLR1, PTGS2, RAC1, SLC22A12, STAT3, TGFB1
